Disease: developmental and epileptic encephalopathy 117
Species: Caenorhabditis elegans
Database: Alliance of Genome Resources disease annotations
Description: A developmental and epileptic encephalopathy that is characterized by global developmental delay, hypotonia, delayed walking or inability to walk, and variably impaired intellectual development with poor or absent speech and that has material basis in heterozygous mutation in the SNAP25 gene on chromosome 20p11.
Identifier: DOID:0110683
Synonyms: CMS18; congenital myasthenic syndrome 18; congenital myasthenic syndrome 18 with intellectual disability and ataxia; DEE117
Parent terms: is a autosomal dominant disease; is a physical disorder; is a developmental and epileptic encephalopathy; is a congenital myasthenic syndrome
Evidence codes: IEA electronic annotation

Associated genes (1):
- ric-4 (Synaptosomal-associated protein): implicated via orthology, IEA based on SNAP25 (Hsa)
